Organism: Homo sapiens
Source: Enrichr library Rare Diseases AutoRIF ARCHS4 Predictions
Set type: genes associated with a disease
Resource: https://amp.pharm.mssm.edu/geneshot/

Genes (200):
DHX37, RBM12, PRRC2A, NT5DC2, FUS, TBC1D16, DDX42, SREBF2, LONP1, EIF4G1, GTF3C1, SRRT, SNRNP200, HCFC1, CPSF7, SF3B3, SENP3, LMNB2, GPR107, RBM15B, SCRIB, KDM3B, NCOR2, CARM1, HYOU1,
DCAF15, ABCC1, EIF3A, SBF1, LDB1, ATXN7L3, PLCG1, SLC39A7, MLEC, DDB1, INCENP, CDC42BPB, IPO5, SMPD4, PABPC4, POLE, PIP5K1A, SPINDOC, NONO, DHX9, HNRNPA3, HNRNPUL1, ATXN2L, CCAR2, CHERP,
PRPF19, GTF2I, STRN4, NUP153, XPOT, AKT1, HDLBP, UBP1, PRKDC, U2AF2, CBX2, EP400, PARP1, KDM5C, ERF, CKAP5, MOGS, SMARCC1, KHDRBS1, VARS1, TAF15, HNRNPAB, NOP9, YBX1, INPPL1,
SERBP1, MCM3AP, PES1, CHD4, CAPRIN1, HNRNPUL2-BSCL2, TCF20, SMG5, BAG6, AP3D1, APH1A, HNRNPL, UBR4, KIFC1, NUMA1, SEPTIN9, FUBP3, SRRM2, ZBTB12, KHSRP, FBXL19, IGF2BP1, GCN1, BLTP2, PRR12,
SUPT6H, CNOT1, NSD1, PBX2, CALR, UPF1, NCAPG2, KDM1A, XPO1, MYBBP1A, SSRP1, RAD23B, ILF3, HIRA, MAML1, PCNX3, MYBL2, SLC7A1, RCC2, SCAF1, SMARCD1, NCAPD2, GANAB, ANKRD52, LARP1,
KPNB1, SRCAP, MDN1, MTOR, HDGF, EIF3B, POLR2A, TAOK2, TRIM28, BAZ2A, SFPQ, CMTR1, GATAD2A, IPO7, POM121, SP1, TRRAP, HUWE1, SZRD1, SEC16A, SLC4A2, HNRNPU, ANAPC1, MDC1, TRAPPC10,
SF1, MCM4, NSD2, CAD, SND1, FAM168B, SELENON, TTYH3, TRAF7, CNOT3, PTBP1, PSMD3, PRKCSH, LRRC59, DVL3, TRIP12, LMNB1, EIF4B, PRRC2B, TMPO, TCF3, SETD1A, PRPF8, EEF2, MAZ,
FOXM1, PHRF1, UGGT1, VCP, DDX17, TICRR, NACC1, NUP205, ACIN1, NELFB, ABL1, DAZAP1, TEAD2, INTS1, CABIN1, ZDHHC5, DIDO1, UBTF, HTT, SEC61A1, ZC3H7B, HEATR1, RAVER1, SRSF1, MTA1

Set: Rhabdoid tumor
